Transcription factor: RFX8 (regulatory factor X8)
Species: Homo sapiens
Database: ChEA3 tissue library, breast
Content: genes co-expressed with the factor in samples of this tissue

Co-expressed genes (300):
TIMP1, P4HA3, GREM1, RCN3, FGF7, PDGFRA, TFPI2, PLIN2, CLEC11A, MMP2, MEDAG, WNT5A, SPOCK1, SPON2, SRPX2, COL6A2, IL1R1, MMP14, FGF2, TNFAIP6, STEAP1, CNRIP1, HAS2, FOXF1, TWIST2,
IL13RA2, COL6A1, EFEMP2, GFPT2, PID1, SRPX, COL6A3, CTSL, JCAD, NPR2, PENK, DPP4, TMEM158, BDKRB1, PAPPA, HGF, CCL7, TMEM200A, CRISPLD2, SMIM10, EMILIN1, RP11-513O17.1, MMP3, SCARF2, ESM1,
LACC1, NID1, LOX, CXCL8, SH3PXD2B, DENND5A, FSTL1, GEM, ADAMTS4, MME, CLMP, WTAP, INHBA, ITGA5, COL1A2, FBN1, ADAMTS2, GAP43, RND3, PRRX1, LPAR1, COL5A2, ARHGAP24, DACT1, ADAM12,
FKBP10, LAMB1, LAMA4, FAP, SERPINE2, COL5A1, RPL7P1, MAP4K4, CCDC71L, HSD11B1, RAI14, THY1, IL33, MAP1A, RP11-404P21.8, TPM2, TSHZ3, CXCL3, COL1A1, PDGFRB, CTHRC1, GPR176, MSC, TMEM119, AKR1C1,
GAS1, SHOX2, LHFPL2, RECK, DDR2, PCOLCE, CXCL6, UCHL1, DIRC1, NLGN2, NFATC4, STC1, IFNE, PRRX2, ADAMTS9, FOXE1, ITPRIP, FRMPD4, CYGB, GPX8, SELENOM, MAB21L1, TBX3, C11orf96, ZEB1,
P3H3, THBS2, RSAD2, BCL6B, PHC2, GALNT5, ITGBL1, HS3ST3B1, ABL1, COL4A2, ANTXR2, CXCL1, IL6, CSGALNACT1, CERCAM, IFNWP19, LRCH2, RP4-655L22.4, MRC2, KRTAP1-5, C1S, VEGFC, ITGA11, PGF, SERPINH1,
SLC39A14, PTGFR, CEBPB, PPP3CC, TRPA1, CD248, CEMIP, GREM2, ANTXR1, ADAMTS12, CTSB, ARHGEF25, GPR68, LOXL2, COL4A1, IGFBP7, DNAJB4, APOL1, RPS6KA2, CTD-2224J9.4, IGFBP6, POFUT2, ANGPT2, TIMP2, CD63,
SSH1, ICAM1, ELL2, ADAM19, TBX15, HOXC8, KRTAP21-2, PRR16, FKBP7, SPARC, EVC2, CKAP4, IFITM3, MICOS10-NBL1, SGCB, CDH2, SMPD1, IFNGR2, APOL2, EVC, CYTL1, EDNRB, SAT1, P3H1, SPART,
B3GNT9, FOXD1, CCN4, GPR4, SGIP1, CTSK, CDH11, HEXB, ACVRL1, GK, APLN, TNFRSF11B, FAM20C, SSTR1, FAM219A, C1R, MFAP2, P4HA1, STEAP1B, PCDHGA3, HLX, RHOQ, C3orf80, COL3A1, MICU3,
H6PD, KIRREL1, NFIL3, FTH1, CHRM2, DYRK3, SLC16A6, GALNT15, FAM114A1, RASGRF2, OSMR, BDKRB2, ZBTB47, LRRC17, GYPC, ADAM33, LPXN, SYNC, HOXC6, DSEL, GLT8D2, RFLNB, ABCA1, NDN, CD93,
STAT2, HOXB4, DZIP1, C8orf88, PLAUR, MXRA7, ADAMTS6, BTN2A1, C1QTNF5, MEIS3, AEBP1, NT5E, BMP2, CEBPD, TPM4, TXNDC15, IFITM1, COL5A3, BAALC, HIC1, MMP19, ITPRIPL2, CMTM3, CLIP3, FNDC4,
POSTN, RASA3, TMEM204, SLC9B2, WNT5B, IFIT2, C1RL, NNMT, TPST1, SPON1, SCN9A, CXCL5, PHF11, TWIST1, SH3PXD2A, RNF146, ATP8B2, ANPEP, HTRA1, IL12A, GFOD3P, POLR3D, CALU, CD163, BDH2
